Organism: Homo sapiens
Source: Harmonizome dataset COMPARTMENTS Curated Protein Localization Evidence Scores
Set type: cellular component
Association: protein-cellular component associations by integrating evidence from manual literature curation
Measurement: association by literature curation

Genes (838):
DMTN, GPER1, ERP29, BACE1, ARHGEF2, RHBG, TNK2, RAB8B, RAB8A, UNC13D, RAB10, SLC24A5, RAB13, DMBT1, PDGFRB, PDIA6, CANX, SNX9, IFT74, LMAN2L, RAB1A, RAB17, PIK3C2A, AP1S2, AP1S3,
FES, SEC31B, SEC31A, TMEM198, TYRP1, SYTL2, VOPP1, ARRB2, ARRB1, TICAM2, AP1M2, AP1M1, HYAL2, VPS11, SMAGP, CRISP3, DUSP16, MARCHF8, LAMP3, LAMP2, MARCHF1, GPNMB, PHETA1, ATM, ATP6V1B2,
DNAJC5, SYN3, OVGP1, PHLDA1, ABCC4, AP2A1, NCALD, ZNRF2, TAOK2, CLTA, ITM2B, RAB22A, CLTCL1, ZDHHC17, CXCR4, KNL1, FLG, CLTB, CLTC, OCRL, ARHGAP21, SLA2, ECE2, SPINK5, PLA2G4A,
HIP1, SYBU, DIPK2A, CSPG5, PDIA3, PDIA4, RAB9A, RAB9B, HTT, SELP, GNA13, WIPI1, NAPSA, FNBP1, ACRV1, SEPTIN5, ATP6V0A1, RACGAP1, ELANE, AP2S1, TOR1A, SPACA3, YKT6, SPX, SPPL2A,
SPPL2B, AFTPH, ATP1A1, RAB25, SPACA7, SLC3A2, TPP1, SPAG9, FGFR1, FGFR3, GOPC, STEAP2, FGFR2, ABCA3, SCN8A, SFTPD, RAB23, RAB21, DENND4C, TFRC, BRCA2, STX6, SEC24D, STX4, SEC24C,
STX3, PMEL, COPZ1, TREML1, AGFG1, COPG2, RAC1, RASSF9, MPO, RAB20, SREBF1, SREBF2, HSP90B1, CD63, DAB2IP, COPZ2, SLC30A5, RAB7A, SNX5, SNX6, GGH, CCT4, SNAP23, CARTPT, COPB1,
COPB2, DTNBP1, CLN3, GABRA2, OPRL1, NEU1, CNST, ANXA3, MMP14, GPRC5A, GPRC5C, IL33, AZU1, SNX17, SNX18, NUMB, DGKD, BLOC1S5, VEGFA, SLC39A4, BLOC1S3, FLOT1, FLOT2, SLC39A2, APPBP2,
NKD2, ECPAS, NRSN1, CORO1A, SEC13, SPARC, DBH, PRG2, AP3S1, VAMP2, VAMP3, ESD, SDCBP, PHETA2, RAB27A, CTSD, CTSG, TMEM33, CRHBP, USP6NL, USP14, VWF, AMOT, PICALM, CTSH,
ATP10B, RAB27B, RAB37, HSP90AA1, AP1G2, AP1G1, THBS2, BLOC1S6, OCA2, AP1S1, VPS33B, MLANA, KDR, HERC3, PTPN23, FURIN, MTSS1, MYO6, MYOF, MYOC, KLK5, KLK7, C2CD5, VPS54, SYT1,
LTF, PPIB, FASLG, TF, ZFYVE21, ITGB1, ITGB3, RAN, COPS4, RAB35, SPPL3, CNP, SYT4, DPP4, SYP, ADD2, PPT1, ADAM10, SLC2A1, PCSK2, NTS, HPS4, GIPC1, IGF2R, SPG21,
GGA2, YIPF5, SLC18A2, SLC18A1, SLC17A5, HPS1, PCSK1, SLC2A4, SLC1A5, RAB38, RAB6B, RAB31, KLHL12, GPHRB, GPHRA, RAB32, RAB34, GCHFR, PDCD6IP, HSPA8, HIP1R, CLINT1, OPTN, SNAPIN, GPR143,
CYLC1, NOSTRIN, RPN1, RIN3, CALY, PRSS16, RAB43, SCYL2, VPS53, DAB2, MAPKAP1, STXBP1, STXBP3, ANXA11, AP1B1, STXBP2, DST, HCK, IL15RA, CPA3, AMPH, SERPINA5, TMEM67, TMED9, TMED2,
AP2M1, TMED7, RAB11B, RAB11FIP1, RAB11A, HSP90AB1, RAB5B, TLR7, VMA21, ARF6, LACRT, RAB14, RILP, RAB11FIP4, RABEP1, CLIP1, SNX33, ICA1, FCHO2, CEMIP, COPS5, SCYL1, DENND1A, DMXL2, SORT1,
ACR, CA4, WASL, TPRG1L, GJA1, MALL, AP1AR, ATP6V0E2, ZDHHC13, PLEKHG5, GCG, ATP6V0E1, FMN2, DNM2, CD9, TRIM72, INS, VEGFD, SERPINF2, PI4KA, SYNGR3, MDM2, BGN, COPG1, NECAP2,
MYO5B, MYO5A, OTOF, APH1B, PLG, MT3, ALDOA, ARFGAP1, ALB, YIPF2, RAB4B, CUBN, ARHGDIG, ARHGDIB, STX12, STX17, LEFTY2, CD74, HBA2, RAB26, VPS41, AAK1, SEMA4C, GHRL, MCFD2,
POMC, YIPF1, YIPF3, SRGN, A2M, COPA, COPE, CD163, HBA1, SRGAP3, SRGAP2, SCGB3A2, CLVS1, SYT13, RAB3A, OLFM4, SYT11, CD207, HLA-DPB1, SLC30A3, SYK, ITPR1, SCARB1, GHRHR, SEC23A,
TLR9, EGF, HGF, SERPINE1, EXOC3L1, CACNG2, CACNG4, BRSK1, NCF4, NCF1, NCF2, AP3B2, NCF1C, PPBP, ERG28, COLEC12, THBS1, YWHAZ, EQTN, FMNL1, HSPH1, RAB11FIP2, GAS6, VAMP8, VAMP7,
TGOLN2, RAB11FIP5, VAMP1, TGFB3, TGFB2, SERPINA1, GIP, SCG3, FCGR1BP, SLC30A8, FCGR1A, CLU, KNG1, RPS27A, GRIA1, STING1, LMAN1, HLA-DRA, GRIA2, F5, F8, SCG5, SERPING1, TGFB1, AP2A2,
APBA1, UNC93B1, HP, HSPD1, STAB1, STAB2, UBA52, ECE1, CAV2, CAV1, ZP3, DEFA5, APOB, APOE, HILPDA, YWHAG, YWHAB, YWHAH, LDLR, YWHAQ, PROS1, ATP6V0A4, ATP6V0A2, DEFA1, DEFA3,
ZP2, DEFA1B, PICK1, MME, ACTN1, ABCA12, ACTN2, HLA-C, HLA-E, SFN, F13A1, HLA-F, UBB, FZD5, ACTN4, TYR, CPE, ARCN1, DCT, GRIA3, CYBB, CYBA, ROR2, TMEM187, CALR,
FZD2, FZD4, HLA-G, CXADR, HLA-DQA1, PLEKHF2, TCIRG1, SLC6A17, HPX, DVL2, SNCAIP, ADAM8, SLC32A1, CAMK2D, CAMK2G, SLC11A1, TMED3, HLA-DQA2, SCARF1, AP2B1, CUZD1, IGF1, ANP32E, IGF2, CRISPLD2,
ASTL, TRAPPC4, TMSB4X, MSR1, CAMK2A, CAMK2B, HLA-A, CTLA4, ITGB5, SLC17A8, SYN1, TH, AMN, GRIA4, YWHAE, GRIN1, B2M, SPIRE2, SPIRE1, SV2B, FGB, PF4, SCFD1, PALM, AQP6,
AQP2, FGA, FGG, HCRT, SV2A, SV2C, APP, SYT2, ABCA1, WNT5A, RPH3A, HYOU1, CLVS2, RALA, SLC17A7, MARCO, DLG4, SYNRG, SLC17A6, SLC18A3, TMEM168, ATP6V0D1, ATP6V0D2, GOLIM4, SYTL1,
SGIP1, ABCA2, GAD2, TMED10, HRG, NRSN2, CD36, MMRN1, VEGFC, VEGFB, EXOC3, FNBP1L, SH3GL2, MYRIP, APOA1, SSPN, CACNG3, CACNG8, KIF1B, GAD1, TMEM163, UBC, ATP6V0B, FN1, EPN3,
SEC24B, SEC24A, TBC1D4, HLA-B, NOS3, LAMP5, TIMP1, HBB, ATP6V0C, GALNT15, ITGA2B, HLA-DRB5, HLA-DPA1, LNPEP, ITGAV, HLA-DQB2, HLA-DQB3, HLA-DQB1, HLA-DRB3, SAR1B, HLA-DRB1, HLA-DRB4, PDGFB, PDGFA, CFD,
CBY2, NRXN1, VTI1A, VTI1B, TEKT3, RAB5A, ANXA13, MTMR2, SVOP, DVL1, AHNAK2, AXIN1, SNX2, SNX1, SERPINE2, SYNPR, TIRAP, USO1, NLGN3, SCAMP1, ATP7A, PCSK5, AXIN2, VAMP5, SYPL1,
SYPL2, CRCP, CFTR, RAB3D, CADPS2, SLC2A8, TFF3, GKN1, SIPA1, TRIM9, POMT1, PTPRN2, RAB3C, KLK13, TRIP11, GCK, TMEM190, LRRK2, PLA2G2A, RPH3AL, NTF3, ITGA1, CD2AP, KIF5B, RAB3B,
SNCA, SLAMF1, PI4K2A, LRP2, IFT88, PLD4, SYT8, SYT9, SYT7, CADM1, SYT6, ZG16, SYNGR2, SYT5, SYT3, SYT17, KCNQ1, PCSK1N, PDPK1, MAP6D1, CHIC2, DDC, PCSK4, SKIL, PAM,
PCSK9, GLIPR1L1, VPS13A, USP8, IQUB, SMPD1, SCAMP2, YIPF6, STX1A, OCLN, ZPBP, SYT10, SYCN, EBAG9, PACS1, ATG14, LAMP1, EPN2, FFAR4, DLD, PRL, CDC42, CHGB, CHGA, SYTL4,
SLC30A7, CLCA1, AMBRA1, SLIRP, EHD1, EHD3, GAL, SEC23B, DYNLT4, TBC1D21, RAB12, SUN1, CACFD1, HGS, PIK3C2B, FSTL3, SPESP1, CAPZB, ANGPTL6, PLA2G1B, SPHK1, AVP, GRIN2B, TSSK2, GRIN2A,
LMBRD1, CDK16, PKN1, ATP8B3, OXT, UVRAG, NECAP1, IDUA, SYNGR1, ZPBP2, BDNF, EPS15, LCK, HEXB, ARSA, SERHL2, SFTPC, BSG, CTTNBP2, GNAT3, FNDC3A, CCT6A, SPACA1, STK31, LGI3,
PATE4, ITSN1, PIK3C3, KIT, TEX101, GARS1, GNAI3, CAPN11, LRBA, IZUMO1, RESP18, ULK1, STK16, CTNNA1, BECN1, ATP6V1E2, TBXA2R, ALS2CL, HAP1, CAPZA3, IL1B, ACP3, UQCC1, CATSPER3, CATSPER4,
RAB5C, DRD2, DRD3, CD46, KIF3A, SYN2, PCLO, AKAP3, TRH, NPPC, SNORA29, ZP1, VANGL2, SLC40A1, TRIM36, DOC2A, DOC2B, TXNDC8, CAMP, RCBTB2, CXXC4, BMF, SCG2, EGFR, FABP9,
PIGT, STON2, RGS19, PLAT, CD93, KCNK9, SEMG1, SEMG2, MYO7A, SEPTIN6, BIN1, PRF1, SCGB1A1

Set: cytoplasmic membrane-bounded vesicle
A membrane-bounded vesicle found in the cytoplasm of the cell. (Gene Ontology, GO_0016023)
